# NPCCAT1

Organism: Homo sapiens
Source: LncTarD

Positively regulated targets (1):
- YY1 (YY1 transcription factor): Nasopharynx carcinoma, interact with mRNA, cell proliferation(+);cell metastasis(+);cancer progression(+); PMID 30481541
